# ammonium acetate

Organism: Homo sapiens
Source: Harmonizome dataset CTD Gene-Chemical Interactions
Set type: chemical
Association: gene-chemical associations by manual literature curation
Measurement: association by literature curation

An ammonium salt obtained by reaction of ammonia with acetic acid. A deliquescent white crystalline solid, it has a relatively low melting point (114degreeC) for a salt. Used as a food acidity regulator, although no longer approved for this purpose in the EU. (Chemical Entities of Biological Interest Ontology, CHEBI_62947)

Genes (13):
GRIN2A MAOA ASS1 HMOX1 AMPD3 ASL PARP1 ADA AMPD2 SOD2 CAT GRIN2B XDH

Link: http://ctdbase.org/detail.go?type=chem&acc=C018824
